Friedreich ataxia
Saccharomyces cerevisiae S288C, Alliance of Genome Resources disease annotations

An autosomal recessive disease, usually of childhood onset, characterized pathologically by degeneration of the spinocerebellar tracts, posterior columns, and to a lesser extent the corticospinal tracts. Clinical manifestations include GAIT ATAXIA, pes cavus, speech impairment, lateral curvature of spine, rhythmic head tremor, kyphoscoliosis, congestive heart failure (secondary to a cardiomyopathy), and lower extremity weakness. Most forms of this condition are associated with a mutation in a gene on chromosome 9, at band q13, which codes for the mitochondrial protein frataxin. (From Adams et al., Principles of Neurology, 6th ed, p1081; N Engl J Med 1996 Oct 17;335(16):1169-75) The severity of Friedreich ataxia associated with expansion of GAA repeats in the first intron of the frataxin gene correlates with the number of trinucleotide repeats. (From Durr et al, N Engl J Med 1996 Oct 17;335(16):1169-75)

Identifier: DOID:12705
Synonyms: Friedreich's Ataxia; Friedreich's Disease; Friedreich's Familial Ataxia; Friedreich's Hereditary Ataxia; Friedreich's hereditary ataxias; Friedreich's hereditary spinal ataxia
Parent terms: is a autosomal recessive cerebellar ataxia; is a mitochondrial metabolism disease; is a primary cerebellar degeneration
Child terms with annotated genes: Friedreich ataxia 1 (1)
Evidence codes: IDA direct assay; IEA electronic annotation; IMP mutant phenotype; ISS sequence or structural similarity

Associated genes (1):
- YFH1 (ferroxidase): implicated, IMP PMID:17027502; IMP PMID:22200491; IMP PMID:21782979; 26 more | implicated via orthology, IEA based on FXN (Hsa), Fxn (Mmu), fh (Dme), frh-1 (Cel); IEA based on FXN (Hsa)
